Granulocytopenic Disorder
Homo sapiens, Harmonizome dataset DisGeNET Gene-Disease Associations

Link: https://www.disgenet.org/browser/0/1/0/C4551627
Set type: disease
Association: gene-disease associations curated from genetic association studies
Measurement: genetic association by data aggregation from genome-wide association and other genetic association studies

Genes (9):
ABCB1, ALDH2, CNP, CSF2, CSF3, GSTP1, MBL2, NPPC, TBC1D9
